# Night Blindness, Congenital Stationary, Type 1A

Organism: Homo sapiens
Source: DisGeNET, curated associations
Class: Disease or Syndrome

Associated genes (12):
- NYX (nyctalopin): score 0.92; CTD, GENOMICS_ENGLAND, UNIPROT; 2 papers
- CACNA1F (calcium voltage-gated channel subunit alpha1 F): score 0.40; CTD; 0 papers
- GNAT1 (G protein subunit alpha transducin 1): score 0.30; CTD; 0 papers
- GNB3 (G protein subunit beta 3): score 0.30; CTD; 0 papers
- GRM6 (glutamate metabotropic receptor 6): score 0.30; CTD; 0 papers
- TRPM1 (transient receptor potential cation channel subfamily M member 1): score 0.30; CTD; 0 papers
- PDE6B (phosphodiesterase 6B): score 0.30; CTD; 1 papers
- RHO (rhodopsin): score 0.30; CTD; 1 papers
- SAG (S-antigen visual arrestin): score 0.30; CTD; 1 papers
- SLC24A1 (solute carrier family 24 member 1): score 0.30; CTD; 0 papers
- LRIT3 (leucine rich repeat, Ig-like and transmembrane domains 3): score 0.30; CTD; 0 papers
- GPR179 (G protein-coupled receptor 179): score 0.30; CTD; 0 papers

UMLS: C3495587
